Organism: Rattus norvegicus
Source: Alliance of Genome Resources disease annotations
Evidence codes: IEA electronic annotation

Associated genes (4):
- Foxe3 (forkhead box E3): implicated via orthology, IEA based on FOXE3 (Hsa)
- Pitx3 (paired-like homeodomain 3): implicated via orthology, IEA based on PITX3 (Hsa), Pitx3 (Mmu)
- Tsc1 (TSC complex subunit 1): implicated via orthology, IEA based on Tsc1 (Mmu)
- Vsx1 (visual system homeobox 1): implicated via orthology, IEA based on VSX1 (Hsa)

Further genes annotated to more specific terms (8):
B3glct, Mug6, Pax6, Caprin2, Cyp1b1, Pxdn, Pitx2, Foxc1

Disease: anterior segment dysgenesis
An eye disease that is characterized by iris hypoplasia, an enlarged or reduced corneal diameter, corneal vascularization and opacity, posterior embryotoxon, corectopia, polycoria, an abnormal iridocorneal angle, ectopia lentis, and anterior synechiae between the iris and posterior corneal surface and is located in the anterior segment of the eye.
Identifier: DOID:0060648
Synonyms: anterior segment anomalies; anterior segment developmental anomaly; anterior segment mesenchymal dysgenesis; anterior segment ocular dysgenesis; ASMD; ASOD
Parent terms: is a monogenic disease; is a sclerocornea; is a syndrome; is a iris disease; is a Eye Abnormalities
Child terms with annotated genes: anterior segment dysgenesis 1 (1); anterior segment dysgenesis 2 (1); anterior segment dysgenesis 3 (1); anterior segment dysgenesis 4 (1); anterior segment dysgenesis 5 (4); anterior segment dysgenesis 6 (1); anterior segment dysgenesis 7 (1); anterior segment dysgenesis 8 (1)
